# TT

Organism: Homo sapiens
Source: Harmonizome dataset CCLE Cell Line Gene Expression Profiles
Set type: cell line
Association: gene-cell line associations by differential expression of gene across cell lines
Measurement: gene expression by microarray

High expression (522):
LYPD3, VWF, FOXN1, PYY2, CALML3, JMJD7, LOC100130691, KRT1, SPZ1, KCNK7, ARHGEF4, FLJ39080, ALOX12B, MZT2B, GLTP, GSTA4, MYL12A, NFE2L2, MZT2A, MYL12B, ZNF750, OVOL1, DCST1, DUOX1, DUSP11,
ZBTB26, SACK1B, SUSD4, SCRN3, NUDT18, GRHL3, TMPRSS11D, PLCD1, CALML5, KRTDAP, TGM3, FSTL4, DLEC1, SACK1C, PKP1, SLCO1A2, RDH12, AADACL2, LY6G6C, KRT77, ABCC5, DSG1, STPG1, SPRR1A, QRFPR,
C2orf42, B3GALT4, MTX2, BBS1, TMEM37, CCDC87, DSC3, GALR2, BNIPL, GSTA3, ADH7, ASPRV1, SBSN, CBY2, PTPN4, BRAF, TRIM7, PLEKHA5, TMEM185B, PIAS3, TRIM33, MCEE, PEX11G, AP4S1, KLK13,
CWC22, TPRG1, GJB6, IFT70B, TMEM134, RAPGEFL1, ADAMTSL5, CSDE1, KRT74, TMEM14A, VN1R5, SMAD5-AS1, TMEM116, SPRR4, LOC285423, CAPNS2, ACSBG1, SERPINB11, ANKRD26P3, CLDN20, FOXE1, PACS1, PHAF1, RNF13, CFAP52,
CTTN, SP3, PRKRA, SPRR1B, CLCA2, GBP6, SDR9C7, TP53TG1, LCE3D, ZBTB7C, LORICRIN, BCAS2, RSBN1, FBXO33, ATP1B3, PIGV, LINC01555, REEP4, SPINK5, MAN1A2, ANO1, HECTD1, XXYLT1, ATP12A, EAPP,
DHFR2, DNASE1L2, ACP3, FZD10, NT5C, SCAND3, RBM4, FADD, GABRR1, EFS, FAM219B, DENND2C, VPS8, SCFD1, KMT5B, WDFY2, BCL2L2, LOC400099, ABI1, ALOX12, CILK1, KRT10, KPNA3, CUL9, UFSP2,
SNX6, AGA, PPFIA1, SCGB3A2, CPT1A, HOXD11, FETUB, PITPNM1, RALGAPA1, RALB, SPPL2C, MRPL21, DNM1L, TBX6, RPP38, SLURP1, DSG3, ZCCHC13, RRP36, DAPL1, DOCK6, CDSN, GSTP1, PRORP, NDUFB5,
VANGL1, SPRR3, SDK1, GSN, RHCG, FMO4, MPPE1, GSTA1, VMA22, SFT2D3, NUBPL, NOS1AP, IGSF3, PC, FEM1B, STOX2, LY6D, DSC2, DCAF11, GDAP2, LYSMD4, ADAM23, GJB2, ALOX12P2, GAST,
BCO1, AOPEP, CSTA, ZNF770, N4BP1, KRTAP4-1, C6orf15, LOC647323, TLR5, ALDH3B2, IL38, GLI2, CNGB3, PPP1R35, TMEM63B, DHX36, SLCO3A1, DERA, RAD21-AS1, TP53AIP1, SLC52A1, TOP6BL, TSBP1, CUL5, CARD18,
VWA5B1, DOCK9, RNF135, ARG1, PRKX, RFTN2, ANKRD35, BRMS1L, SRP54, PPP1R13B, FREM3, MIB2, CYP4F11, EXOC1, CERS3, NSUN3, CFAP251, TP63, DUOXA1, B4GALNT3, OXGR1, CHP2, RXRA, SPTBN2, DTD2,
MUSK, GUCY2D, ESRG, FSIP2, TEF, PDCD10, C1orf226, SIKE1, BAZ1A, LOC100631378, KRT16, TRIM29, POU6F2, CSNK1G1, SMIM2-AS1, LOC100128239, FMO9P, GRHL2, GPR45, SACK1F, DBI, NOA1, YIPF3, SPINK7, GDPD2,
YARS2, PJVK, PIR, IQCF5, PHGDH, CNFN, SLC44A1, PKHD1, ADPRHL1, ZNF879, MIPOL1, LTB4R, SEC22B, ZNF12, SLC9A2, MAB21L3, KRT79, MYH14, CIDEB, SUCLG1, LOC100506374, ERGIC2, ZFP3, DUOX2, DMRT3,
DQX1, GNRHR, ZSCAN21, PCYT1A, ALOX15, HOXD10, ALDH3A1, MOB1A, EN1, STARD5, LOC400940, MAIP1, SYTL1, NDRG2, PHETA2, NOTCH3, PYCR2, EIF2B5, FAM47C, CYP4F22, TBL1Y, PI3, PLD1, NTRK2, GJA3,
ABCC1, DNAH3, OR1A2, KLF5, RBL2, EFHC1, KLK12, FNDC8, LOC100287896, ZDHHC24, TPRXL, CELSR1, SNX31, ALOXE3, KDM3A, LOC100127974, SLC39A2, KPNA4, CD58, KRT6B, NIPAL2, LTO1, CNNM3, DCUN1D1, CCS,
MCF2L-AS1, KDM2A, TTC22, ZNF32, SPTSSA, NFKBIA, SLC7A8, HIPK1, CXCL14, DSC1, LAMP1, HES5, MICALL1, FXYD3, DNAH17, PCDH15, TPCN2, PNN, KAT5, LOC440173, KRT25, ZNF341, KCNJ15, KLHL31, KCTD18,
BDH1, ATP4A, HK1, TMCO6, GCLC, TMEM154, HCRTR1, STPG2, ULK1, ZNF425, MED21, GPR146, FRMD6-AS1, MAGEF1, KRT31, PSMA6, CIRSR, EML2, KRT6C, IRX4, NRAS, NHEG1, CES2, LRRC28, ZNF687,
COL28A1, KLHL24, ANKRD23, USP46, ZFP2, PNRC1, STRN3, PLEKHA1, PGLYRP4, FASLG, ZFPM1, TYW5, TTC14, BICD2, C1orf56, DYNLRB2, GUCY1B2, AKR1C2, PELI3, RYR1, EFNA1, SOX15, SSH3, MCCC1, FREY1,
PERP, LOC100049716, PTK7, INTS8, NAXD, ANKRD13D, C2orf76, WFDC5, INSYN1, FGGY, C11orf65, AASDH, GAN, C12orf56, VSNL1, ACOT6, AP5B1, MYOM1, TDH, EYS, PNPLA1, PIK3CA, C14orf119, GTF2IRD1, DIRC1,
JUP, ETNK1, CWF19L2, IRS4, C2CD5, SLC13A4, UPK1B, CERS4, THAP11, KRAS, ATP1A1-AS1, TRAPPC6B, SOX2, SPRR2A, OFCC1, KLK11, WDR72, CHD2, YEATS2, OTUD7A, NANOS2, ATP5MC3, AFG3L2, ABCA13, EIF4A2,
NECTIN4, C9orf57, MLIP, JAKMIP3, ZKSCAN4, CNOT1, ELMO3, PSMD7, HOPX, ZNF541, PGBD4, ZNF33B, PRRT1, ADHFE1, ETFBKMT, PLBD1, ZNF19, FAM177A1, C11orf42, RPTN, ZNF204P, BPESC1, FAM168B, PAK6, CLDND1,
ING4, TRIP4, MPHOSPH10, ZNF219, UNC50, GRHL1, CECR2, LOC100507506, DHX8, FAT2, RTKN, REG1A, CROCC, VPS52, MTDH, TSPAN14, CAMKK1, RPS6KB2, ZNF354A, PAX9, CT62, CORO1B

Low expression (215):
INIP, HSDL2, HAUS7, RABGGTB, CISD1, ZKSCAN2, TTLL2, GSPT1, SLC12A1, ALG9, UBE2G2, PA2G4, EXOSC9, MIGA1, SLC30A7, SAP30, RTCA, AIMP1, LOC283693, BFAR, RBM3, HUS1B, SFR1, RFK, LRIG2,
PCAT4, TAFA1, FCAR, PTBP2, LENG1, EXOG, PTAR1, FARSB, PCMT1, SGO1, CD207, HS2ST1, ARHGEF2, RP1L1, C4orf46, TIMM50, HEPACAM, PTP4A2, DCPH1, GNL3, NEBL, BHMT2, NCOA5, PARK7, SLX4,
NAP1L1, RPP30, GNAT3, ANKRD13C, RGSL1, TMED5, CYB561D2, PPP2R1B, PQBP1, CCDC190, LPIN2, HSPA13, LOC100506431, KLHDC10, ELMO2, BCS1L, UBE2N, GPKOW, RRP1B, RRP9, HNRNPC, CDK2, CENPO, SMC5, SHCBP1,
THAP7, PSG9, KLHL35, MED14, TMEM242, SIK2, TP53RK, OLFM4, H4C1, RP2, TEX12, GNL3L, CIMIP1, NUP43, STRIP1, SPCS2, FXYD1, NME9, RAB30, EIF4E, USP45, CLVS1, EAF1, SRM, KLHL40,
LZTR1, IFNAR1, AK2, ZACN, SYNJ1, LAMP5, SKA1, ZNHIT1, UBFD1, RSPO3, MRPL44, ATXN7, BPIFB6, UBA1, TCP1, TAFA4, FTSJ1, PPM1G, DONSON, FBXO5, PFDN5, MON1A, RRAGB, HAUS6, UBE2M,
UBE2I, CTNNAL1, LRRC40, MYL6, MRPL18, SPIN4, FAM229B, SLC20A1, TBC1D24, CA9, RAD18, STX2, PRPF31, DDX3X, STARD3NL, PDCD5, C3AR1, TUBA1B, FAM9C, SEC22C, TMX3, KRT37, AMD1, RANBP1, DCAF17,
SLC25A20, BCL7B, CDR2, GDF11, ABCD3, YWHAB, POFUT1, PTP4A1, RAB11FIP3, IFITM2, SSBP1, LOC100506497, SERPINA4, SLC35B4, PIGK, PAGE4, GTSF1L, GOPC, SNAP29, ME3, ANKLE2, CHEK1, HBS1L, DGCR11, GNPDA2,
CGGBP1, NCAM2, C6orf62, CRKL, CENPK, C5orf34, MPP1, PSMB1, ETNPPL, CCT8, ENO1, ARIH2, SNORA64, MYH4, PIP4P2, MRPL27, TRMT13, NME1, C9orf40, ARCN1, STK4, ESS2, OLFML1, ACAD8, USH2A,
PEX3, CCK, PPIL4, SETD9, QSOX1, HMGN5, FAM161B, ATP6AP2, JAK2, TSPAN4, MRPS18C, ACTR2, TMEM268, UPRT, CRYZL1
